Organism: Homo sapiens
Source: Harmonizome dataset PFOCR Pathway Figure Associations 2024
Set type: pathway
Association: protein-pathway associations extracted from figures in published literature
Measurement: association by literature curation

Genes (9):
METTL3 MECP2 KLF4 CDH1 SPI1 SOX2 METTL14 ZEB1 IGF2BP2

Gene set: PMC10216337__F2
Schematic representing the suspected roles of and molecular pathways involving MeCP2 in colorectal-cancer progression (Pathway Figure Optical Character Recognition, )
Study: PMC10216337
Link: https://pfocr.wikipathways.org/figures/PMC10216337__F2.html
